NR4A1 (nuclear receptor subfamily 4 group A member 1)
Homo sapiens, ChEA3 tissue library, lymphatic

Content: genes co-expressed with the factor in samples of this tissue

Co-expressed genes (300):
ATF3, EGR1, NR4A3, ADAMTS1, ID4, APOLD1, CSRNP1, TNMD, C11orf96, C1QTNF1, EMP1, THBD, KLF9, TRIB1, NFIL3, AOC3, SORBS1, ATP1A2, KLF4, SOCS3, MT1A, MEDAG, TAMALIN, CRYAB, TGFB3,
ZFAND5, SLC19A2, MYC, PI15, ITIH5, MT1M, SERTAD1, JPH2, GASK1A, DPT, CCN3, CCDC3, MYOCD, GADD45B, NTRK3, RCAN1, NPAS4, FZD7, DOK5, MYH11, CSDC2, KCNS2, CFD, HSPB7, THBS4,
ITGA7, AQP1, RND3, ARC, FHL1, FSTL3, ECM2, NEXN, HSPB8, SCARA5, PCOLCE2, ACTG2, HOXC12, IRAG1, EGR3, FILIP1L, SCN4B, ADAM33, RP11-309L24.6, ZFP36, PODN, SOD3, SLIT3, LMX1A, CNN1,
RP11-481H12.1, CPXM2, MGP, HTR2A, DNAJB5, ACKR3, MYLK, IL6, PDLIM3, SPEG, PPP1R1A, CHSY1, TNXB, DAB1, ITPKC, TIMP4, SYNDIG1, ADCY5, RBM24, EDIL3, JUNB, SPARCL1, RASL12, EBF2, DES,
TENT5B, CASQ2, MAOB, PLPP3, LMOD1, HBEGF, PPP1R12B, SLC1A7, FOSB, TPM2, PDZRN3, CDKN1A, TMEM47, SMOC2, CXCL2, SLC26A10P, HPSE2, CPE, PLAC9, FBLN2, MYOC, RIPPLY2, FILIP1, MFAP5, MFAP4,
GSN, PRELP, HMGCLL1, PI16, PENK, PHYHIP, PNCK, CCN1, TEAD3, CAP2, AVPR1A, DEPP1, ANGPTL1, GNAL, PDZRN4, FBLN7, PARM1, ALKAL2, RNF122, FOSL2, AC108448.2, ADAMTS4, INMT, LHFPL6, H1-9P,
ANO1, AC092718.1, SYNPO2, NTN1, CXCL14, DTNA, HR, PLN, TUBAL3, APCDD1, THRSP, SYNM, LEFTY2, KLF11, DOC2B, CCL8, RRAD, SLMAP, CSRP1, OSR2, SFRP1, HSPB3, PLIN1, SLC25A25, OMD,
PLAAT5, MXRA8, CDC37L1, FMOD, TMEM35A, OGN, GLT8D2, MYLKP1, SPRY1, SELP, SNAI1, HAS2, KCNK7, DCAF12L2, RPRM, SBDS, IFRD1, GABRG1, KCNMB1, FBLN1, MSRB3, PTGIS, FAM43B, RPE65, GAS6,
CRLF1, HMCN2, TIPARP, OXGR1, CCDC80, RXRG, COL16A1, CSF3, RGMA, RAB9B, SELE, TNFRSF10D, DSTN, PLK3, TPPP3, LCN6, SGCG, MMP28, DMRT3, CRISPLD2, CLEC3B, TPM1, CHRDL1, ACTA2, CYB5D1,
ACKR1, CALB2, SGCD, ZNF385D, TMOD1, BOC, DBNDD2, SLC25A47, ELN, HAPLN2, LGI3, TMEM70, CILP, PALM, RBPMS, FHL5, DCN, TRARG1, AQP7, TBX15, RERG, SBSPON, BCL2L2, AC013461.1, CFL2,
FOXC1, SLC25A1P1, MT1JP, TRPC4, HIGD1AP11, PAMR1, ECRG4, MMP23A, DCUN1D3, METTL24, PDK4, SRF, TP53INP2, JUN, HEPN1, DLC1, CASKIN2, TPSAB1, ADRA2C, RBKS, PTGS2, CH507-42P11.8, HTR7, OSR1, MYLIP,
ACACB, SBDSP1, AEBP1, GSTM5, FSTL1, C16orf89, PLIN4, CPED1, PALLD, NFKBIZ, IGFBP5, ROBO3, ERRFI1, ANKRD29, PER1, SGCA, PRKAA2, FXYD1, DMPK, EFEMP2, BDH2, CCN5, GDF10, WNT11, C1QTNF7
